GO term: UDP-N-acetylgalactosamine diphosphorylase activity
Species: Mus musculus
Database: Gene Ontology annotations
Description: Catalysis of the reaction: UTP + N-acetyl-alpha-D-galactosamine 1-phosphate = diphosphate + UDP-N-acetyl-D-galactosamine.
Identifier: GO:0052630
Synonyms: N-acetylgalactosamine 1-phosphate uridylyltransferase; N-acetylgalactosamine-1-phosphate uridyltransferase activity; UDP-acetylgalactosamine pyrophosphorylase activity; UDP-GalNAc pyrophosphorylase activity; UDP-N-acetylgalactosamine pyrophosphorylase activity; uridine diphosphate-N-acetylgalactosamine pyrophosphorylase activity
Parent terms: is a uridylyltransferase activity
Aspect: molecular function
Evidence codes: IEA electronic annotation; ISO sequence orthology; ISS sequence or structural similarity

Genes annotated directly (1):
- Uap1 (UDP-N-acetylglucosamine pyrophosphorylase 1): enables, IEA; ISS; ISO
